UDP phosphatase activity
Candida albicans SC5314, Gene Ontology annotations

Catalysis of the reaction: UDP + H2O = UMP + phosphate.

Identifier: GO:0045134
Synonyms: UDP phosphohydrolase activity; uridine-diphosphatase activity
Parent terms: is a nucleoside diphosphate phosphatase activity
Aspect: molecular function
Evidence codes: IBA biological aspect of ancestor; IDA direct assay; IEA electronic annotation

Genes annotated directly (2):
- CAALFM_C406230CA (apyrase): enables, IEA; IBA
- GDA1 (guanosine diphosphatase): enables, IDA PMID:35175437; IBA
